# FAMOTIDINE

Organism: Homo sapiens
Source: DGIdb

Targets (5):
- FGF2 (fibroblast growth factor 2): NCI
- HRH2 (histamine receptor H2): inhibitor; ChEMBL, GuideToPharmacology, TEND, TTD, TdgClinicalTrial
- KDM4A (lysine demethylase 4A): DTC
- TAC1 (tachykinin precursor 1): NCI
- TAS2R31 (taste 2 receptor member 31): agonist; GuideToPharmacology
